Structure: oenocyte
Species: Drosophila melanogaster
Database: Alliance of Genome Resources curated wild-type expression
Description: Large cell located in a cluster or row under the abdominal epidermis, to which it is as attached.
Identifier: FBbt:00004995
Parent terms: is a somatic cell; part of epidermis
Child terms with annotated genes: embryonic/larval oenocyte (87); adult oenocyte (22)

Genes expressed here (11):
- Cat (Catalase): (pharate adult stage P15, immunohistochemistry) PMID:15101064; (prepupal stage P1, immunohistochemistry) PMID:15101064; 29 more
- bab2 (bric a brac 2): (pharate adult stage P10, immunohistochemistry) PMID:24261445; (pharate adult stage P9, immunohistochemistry) PMID:24261445; 8 more
- Fur1 (Furin 1): (embryonic stage, RNA in situ) PMID:8491178
- Sod1 (Superoxide dismutase 1): (adult stage, immunohistochemistry) PMID:15019982; (larval stage, immunohistochemistry) PMID:15019982; 1 more
- l(3)A6-3-56 (lethal (3) A6-3-56): (embryonic stage 17, in situ reporter) PMID:28305845; (embryonic stage 15, in situ reporter) PMID:28305845; 1 more
- bab1 (bric a brac 1): (pharate adult stage P9, immunohistochemistry) PMID:24261445; (pharate adult stage P10, immunohistochemistry) PMID:24261445; 8 more
- speck (speck): (embryonic stage, RNA in situ) PMID:8901578
- sty (sprouty): (embryonic stage 14, RNA in situ) PMID:9458049; (embryonic stage 15, RNA in situ) PMID:9458049
- Ntan1 (N-terminal amidohydrolase 1): (embryonic stage 16, in situ reporter) PMID:30002129; (embryonic stage 16, immunohistochemistry) PMID:30002129
- esg (escargot): (embryonic stage, in situ reporter) PMID:28305845
- LamC (Lamin C): (embryonic stage 12, western) PMID:7593280; (embryonic stage 12, northern) PMID:7593280; 1 more

Further genes annotated to more specific terms (95):
CG2765, l(2)00297, gce, svp, CG17292, FASN2, Mcad, dsx, Idh, CG18609, FarO, CG5532, Apoltp, Atet, CROT, Jheh2, FASN3, l(3)02104, dock, spidey, mir-310, rept, CG17562, Cyp4g1, CG4629,
Vajk4, CG4860, edl, Dnaaf4, Ude, Gr8a, Cpr, LpR2, PGRP-LB, Gtpx, Gr28b, Msp300, CG14615, vvl, Men, prc, insc, mirr, Agpat3, Fkbp59, Ect3, dpr17, CG7920, Acox3, ACC,
Pbgs, SP1173, Fad2, CG11883, Nhe2, Desat1, CG17841, Hnf4, D, salr, ssp6, Clk, dap, Toll-6, Met, LpR1, CG9743, Gagr, CG9876, vkg, shep, daw, CG11151, Cyt-b5, CG3036,
EcR, Alas, e, Hsp83, vir-1, tim, CG1572, TyrR, per, Mes2, bond, SREBP, trsn, salm, CCT3, ATP6AP2, CG3328, Hsp26, Rx, Appl
